# TG(15:0/18:0/18:2(9Z,12Z))[iso6]

Organism: Homo sapiens
Source: Harmonizome dataset HMDB Metabolites of Enzymes
Set type: metabolite
Association: protein-metabolite associations by manual literature curation
Measurement: association by literature curation

Genes (26):
APOC2, CEL, CES1, DGAT1, DGAT2, GPAT3, LIPC, LIPE, LIPF, LIPG, LPL, MGLL, MOGAT1, MOGAT2, MOGAT3, MTTP, P4HB, PLB1, PLIN4, PNLIP, PNLIPRP1, PNLIPRP2, PNLIPRP3, PNPLA2, PNPLA3,
PNPLA4

Link: http://www.hmdb.ca/metabolites/HMDB11703
